Organism: Rattus norvegicus
Source: Rat Genome Database Pathway Ontology annotations
Evidence codes: ISO sequence orthology

Genes annotated directly (19):
- Rpp30 (ribonuclease P/MRP subunit p30): ISO PMID:19931535
- Ssb (small RNA binding exonuclease protection factor La): ISO PMID:21572561
- Pop7 (POP7 ribonuclease P/MRP subunit): ISO PMID:19931535
- Rpp14 (ribonuclease P/MRP subunit p14): ISO PMID:19931535
- Elac1 (elaC ribonuclease Z 1): ISO PMID:21572561
- Rpp25 (ribonuclease P/MRP subunit p25): ISO PMID:19931535
- Rpp38 (ribonuclease P/MRP subunit p38): ISO PMID:19931535
- Rpp21 (ribonuclease P subunit p21): ISO PMID:19931535
- Rtcb (RNA 2',3'-cyclic phosphate and 5'-OH ligase): ISO PMID:25071838
- Tsen15 (tRNA splicing endonuclease subunit 15): ISO PMID:25071838
- Pop5 (POP5 ribonuclease P/MRP subunit): ISO PMID:19931535
- Rpp40 (ribonuclease P/MRP subunit p40): ISO PMID:19931535
- Pop4 (POP4 ribonuclease P/MRP subunit): ISO PMID:19931535
- Tsen54 (tRNA splicing endonuclease subunit 54): ISO PMID:25071838
- Tsen34 (tRNA splicing endonuclease subunit 34): ISO PMID:25071838
- Clp1 (cleavage factor polyribonucleotide kinase subunit 1): ISO PMID:25071838
- Tsen2 (tRNA splicing endonuclease subunit 2): ISO PMID:25071838
- Pop1 (POP1 ribonuclease P/MRP subunit): ISO PMID:19931535
- Elac2 (elaC ribonuclease Z 2): ISO PMID:21572561

Pathway: tRNA maturation pathway
Processing of the initial tRNA transcript, including splicing of intron-containing pre-tRNAs and multiple modifications to produce the mature tRNA molecule that is exported to the cytoplasm.
Identifier: PW:0001573
Parent terms: is a RNA maturation pathway; part of RNA polymerase III transcription pathway
